Pathway: Regulation of Expression and Function of Type I Classical Cadherins
Species: Rattus norvegicus
Database: Reactome, Enrichment Map gene sets
Identifier: R-RNO-9764274.1
Note: members projected from human orthologs

Genes (113):
Adrm1, Arhgap32, Banp, Canx, Cbll1, Cdh1, Csnk2a1, Csnk2a2, Csnk2b, Ctbp1, Ctbp2, Ctnnb1, Ctnnd1, Cts7l2, Ctsb, Ctss, Dad1, Ddost, Dnm2, Dnttip1, Eed, ENSRNOG00000062927, ENSRNOG00000066901, Eps15, Ezh2,
Furin, Ganab, H2ab2, H2ac10, H2ac18, H2ac4, H2aj, H2ax, H2az2, H2bc1, H2bc12, H2bc27, H3c15, H3f3b, H4c1, Hdac1, Hdac2, Hist1h2bc, Hist1h2bo, Hist1h2bq, Jup, Kdm1a, Kmt5a, Mdm2, Mogs,
Mphosph8, Mtbp, Ost4, Ostc, Pcsk6, Pcsk7, Pip5k1c, Pomt1, Pomt2, Prkcsh, Psma1, Psma2, Psma3, Psma4, Psma5, Psma6, Psma7, Psmb1, Psmb2, Psmb3, Psmb4, Psmb5, Psmb6, Psmb6l1, Psmb7,
Psmc1, Psmc2, Psmc3, Psmc4, Psmc5, Psmc6, Psmd1, Psmd11, Psmd12, Psmd13, Psmd14, Psmd2, Psmd3, Psmd6, Psmd7, Psmd8, Rbbp7, Rpn1, Rpn2, Rps27a, Sec11a, Sec11c, Sirt1, Smarca4, Spcs1,
Spcs2, Spcs3, Stt3a, Suz12, Tle1, Tmem258b, Twist1, Ubb, Ubbl1, Ubc, Vcl, Zeb1, Zmym2
